Set: HEL 92.1.7
Species: Homo sapiens
Database: Enrichr library DepMap CRISPR GeneDependency CellLines 2023
Set type: genes whose CRISPR knockout reduces the fitness of a cancer cell line
Resource: https://depmap.org/

Genes (354):
ABHD11, ACD, ADPRS, ADSS2, AK2, AKAP8L, AKTIP, ALDOC, AQP7, ARHGAP11A, ARHGEF5, ARID4B, ARL8B, ATP1B3, ATP23, ATP5MK, BCAP31, BET1, BNIP3, BRK1, C17orf58, CAB39, CARM1, CASC3, CBFB,
CCIN, CCND3, CDC25A, CDH24, CDK5RAP2, CDK6, CDS2, CEACAM6, CENPB, CEP55, CEPT1, CFAP221, CHKA, CITED2, CIZ1, CKS2, CLK2, CLPB, CMIP, CNOT6L, CNTN1, COG6, COIL, COQ2, COX10,
COX11, COX6C, CPAMD8, CTRB2, CYB5B, CYP27B1, DAOA, DDA1, DDX19A, DEFB129, DERL2, DHODH, DICER1, DLD, DLST, DNAH5, DOLK, DPM1, DPM2, DPM3, DPY19L3, DROSHA, DVL1, EDIL3, EFR3A,
EIF4H, ELMOD3, EMC1, EMC4, EMC6, EMSY, EP300, EPOP, ESCO2, FADD, FAM50A, FDX1, FIS1, FKBP1A, FNDC10, FPGS, GART, GCSH, GFI1B, GGNBP2, GLI4, GLIPR1, GLRX5, GLS2, GMNN,
GOLGA6B, GOLGA8N, GOT2, GRXCR2, GSE1, GSTM4, GZMA, H1-2, H2AC25, H3C1, H3C10, H3C11, H3C7, HEXIM1, HIGD2A, HOXB8, HOXB9, HOXC10, HSD11B1L, HUS1, HYI, IDH3A, IER3, IL18, IMPDH2,
IPPK, ISYNA1, JMJD6, KCNA3, KCTD10, KCTD5, KIF14, KIF18B, KIF2C, KLF1, KMT2D, KPNA2, KRAS, KRT33A, KRTAP10-1, KRTAP10-9, KRTAP4-3, LAMTOR4, LARP6, LDB1, LDLR, LEMD3, LENG8, LIN9, LLPH,
LMNB1, LRP1B, LRRC37B, LST1, LUC7L2, LY9, MANF, MAP3K11, MARCHF5, MARCHF9, MBNL1, MBTPS2, MEAF6, MED10, MED15, MED19, MED24, METTL5, MFSD1, MICOS10, MIOS, MIX23, MKI67, MMGT1, MOCS2,
MPL, MRPS26, MRPS27, MSI2, MTFP1, MTHFD1, MUS81, MYB, MYO9B, NAA30, NACA2, NAMPT, NCKAP5L, NDE1, NDUFAF4, NDUFB6, NFE2L2, NFE2L3, NFRKB, NIPBL, NISCH, NMRAL1, NOA1, NOX1, NR0B2,
NR2C1, NSMCE4A, NXT1, OR2C3, OR2V1, OR4D2, OR4K1, P2RX3, PAFAH1B3, PAPPA, PARN, PCDHGC3, PDCD6IP, PDS5A, PEX1, PEX13, PFAS, PFDN4, PHF12, PIGS, PIM2, PLAGL2, POFUT4, POLR2M, POT1,
PPA2, PPIH, PPM1N, PPP1R3G, PRDX4, PRKCSH, PROCA1, PRPF39, PSAT1, PSMF1, PSMG1, PSTK, PTGER3, PTMS, PTP4A2, PTTG1, RAB10, RAB11A, RAB15, RAB3D, RABL2A, RAD54L2, RANBP1, RASA4, RCOR1,
RELA, REV3L, RGP1, RHOA, RHOF, RIGI, RLN2, RPP25L, RRAGA, RSPH9, RUNX1, SCARF1, SCG5, SDHAF1, SEPHS2, SEPSECS, SETD2, SHC1, SINHCAF, SLC25A19, SLC25A41, SLC29A2, SLC35E3, SLC38A2, SLC39A10,
SLC39A6, SLC46A3, SLC4A1AP, SLC4A7, SLC7A1, SLIRP, SNX21, SOS1, SPAG5, SPAG8, SPATA6L, SPIC, SPINT1, SREBF1, SRSF4, SSX5, STAT5A, STN1, STUB1, STX4, SUGP2, SULT1A1, SUZ12, SVBP, SYNPO2L,
TADA2A, TAFAZZIN, TBC1D31, TCERG1, TEDC2, TEN1, TESK1, TFAP4, TGFBRAP1, TLCD1, TMBIM4, TMEM167A, TMEM41B, TMX2, TNPO1, TNS3, TPBGL, TRIM9, TSC22D2, TUBA1A, TUBE1, TWF1, TYRO3, UBE2E3, UBE2S,
UBE2V1, UBE2Z, UBFD1, UBIAD1, UMPS, UQCRQ, USP18, USP24, USP32, VEZF1, VMA21, VOPP1, VWA5B2, WASHC5, WDR48, WDR54, WDR76, WDTC1, WIPF2, YPEL1, YWHAG, ZEB2, ZFC3H1, ZFP36L2, ZFPM1,
ZMIZ1, ZMYND8, ZNF143, ZNF593
